GO term: positive regulation of type 2 immune response
Species: Sus scrofa
Database: Gene Ontology annotations
Description: Any process that activates or increases the frequency, rate, or extent of a type 2 immune response.
Identifier: GO:0002830
Synonyms: up regulation of type 2 immune response; up-regulation of type 2 immune response; upregulation of type 2 immune response
Parent terms: is a regulation of type 2 immune response; is a positive regulation of immune response
Regulates: positively regulates type 2 immune response
Child terms with annotated genes: positive regulation of T-helper 2 cell differentiation (2); positive regulation of T-helper 2 cell cytokine production (5)
Aspect: biological process
Evidence codes: IBA biological aspect of ancestor; IEA electronic annotation

Genes annotated directly (1):
- CD74 (CD74 molecule): involved in, IBA; IEA

Further genes annotated to more specific terms (7):
- DENND1B (DENN domain containing 1B)
- IL18 (interleukin 18)
- RSAD2 (radical S-adenosyl methionine domain containing 2)
- RARA (retinoic acid receptor alpha)
- IL4 (interleukin 4)
- XCL1 (chemokine (C motif) ligand 1)
- CD81 (CD81 molecule)
